Organism: Homo sapiens
Source: Enrichr library Elsevier Pathway Collection
Set type: genes taking part in a curated pathway
Resource: http://www.transgene.ru/disease-pathways/

Genes (40):
COX10, CFTR, GSK3B, FASLG, FSHB, EIF1AY, CDC7, SLC4A2, RAD21L1, FAS, CLDN11, IGFBP3, SOHLH1, DMRT1, BOLL, HORMAD1, DAZ1, AZF1, PCDH17, RAP1A, FSHR, WT1, ZMYND15, YBX2, HLA-DQB1,
MTMR2, DDX3Y, CDH18, USP9Y, SEPTIN7, CDK9, HSP90AA1, DAZL, FKBP6, DROSHA, SYCP3, ATM, CDC20, AR, HSFY1

Gene set: Proteins Involved in Azoospermia
